Organism: Homo sapiens
Source: miEAA, miRPathDB GO Biological process mature

microRNAs (1):
- hsa-miR-656-3p

microRNA set: mesendoderm development
